Organism: Homo sapiens
Source: Harmonizome dataset MW Enzyme Metabolite Associations
Set type: metabolite
Association: protein-metabolite associations from low-throughput or high-throughput metabolomics studies
Measurement: association by data aggregation

Genes (14):
HADHB, ACAA1, ACSM2A, ACOX3, ACADS, ACAT1, ACSM1, ACADSB, ACADM, ACSM5, ACSM2B, ACAA2, ACAT2, ACSM4

Gene list: Butanoyl-CoA
Link: https://www.kegg.jp/entry/C00136
